Organism: Rattus norvegicus
Source: Gene Ontology annotations
Aspect: biological process
Further genes annotated only to more specific terms: 547
Evidence codes: IEA electronic annotation; IEP expression pattern; IMP mutant phenotype; ISO sequence orthology; ISS sequence or structural similarity

Genes annotated directly (11):
- Smo (smoothened, frizzled class receptor): acts upstream of or within, ISO | involved in, IEA
- Stra6 (signaling receptor and transporter of retinol STRA6): involved in, ISO
- Gnas (GNAS complex locus): involved in, ISO
- Kdf1 (keratinocyte differentiation factor 1): involved in, ISS; IEA; ISO
- Tyms (thymidylate synthetase): involved in, IEP PMID:7471094
- Dmbx1 (diencephalon/mesencephalon homeobox 1): involved in, IEA; ISO
- Lipc (lipase C, hepatic type): involved in, IEP PMID:1391269
- Npy (neuropeptide Y): involved in, IMP PMID:27461754
- Bin3 (bridging integrator 3): involved in, IEA
- Nipbl (NIPBL, cohesin loading factor): involved in, IEA; ISO
- Il6r (interleukin 6 receptor): involved in, IMP PMID:23855552

Genes annotated directly: acts upstream of or within, ISO (24):
- Adm (adrenomedullin)
- Alkbh1 (alkB homolog 1, histone H2A dioxygenase)
- Aspm (assembly factor for spindle microtubules)
- Bcl2 (BCL2, apoptosis regulator)
- Bmpr1a (bone morphogenetic protein receptor type 1A)
- Cga (glycoprotein hormones, alpha polypeptide)
- Chst11 (carbohydrate sulfotransferase 11)
- Eif4h (eukaryotic translation initiation factor 4H)
- Gas1
- Gata3 (GATA binding protein 3)
- Gli2 (GLI family zinc finger 2)
- Gli3 (GLI family zinc finger 3)
- Hoxa11 (homeobox A11)
- Hoxd11 (homeobox D11)
- Psap (prosaposin)
- Rln1 (relaxin 1)
- Shh (sonic hedgehog signaling molecule)
- Smad2 (SMAD family member 2)
- Smad3 (SMAD family member 3)
- Smad4 (SMAD family member 4)
- Sox10 (SRY-box transcription factor 10)
- Srf (serum response factor)
- Tbce (tubulin folding cofactor E)
- Zmiz1 (zinc finger, MIZ-type containing 1)

GO term: developmental growth
The increase in size or mass of an entire organism, a part of an organism or a cell, where the increase in size or mass has the specific outcome of the progression of the organism over time from one condition to another.
Identifier: GO:0048589
Parent terms: is a growth; part of developmental process
Child terms with annotated genes: primary ovarian follicle growth (3); preantral ovarian follicle growth (3); antral ovarian follicle growth (14); ovarian cumulus expansion (6); blastocyst growth (29); heart capillary growth (1); multicellular organism growth (162); organ growth (132); tissue regeneration (105); developmental cell growth (141); skeletal muscle tissue growth (7); synaptic assembly at neuromuscular junction (6); cardiac muscle tissue growth (50); developmental growth involved in morphogenesis (163); spongiotrophoblast layer developmental growth (2)
